Disease: hyper IgE syndrome
Species: Danio rerio
Database: Alliance of Genome Resources disease annotations
Description: A hyperimmunoglobulin syndrome that is characterized by eczema, distinct facial features, a tendency to experience bone fractures and recurrent bacterial infections of the skin and lungs.
Identifier: DOID:0080545
Synonyms: HIE Syndrome; HIE syndromes; Hyper-IgE Syndromes; Hyperimmunoglobulinemia E Syndrome; Hyperimmunoglobulinemia E Syndromes; hyperimmunoglobulin E recurrent infection syndrome
Parent terms: is a hyperimmunoglobulin syndrome; is a phagocyte bactericidal dysfunction
Child terms with annotated genes: hyper IgE recurrent infection syndrome 2 (1); autosomal recessive hyper-IgE syndrome 3 with recurrent infections (1); hyper IgE recurrent infection syndrome 4 (1); immunodeficiency 35 (1); autosomal dominant hyper-IgE syndrome 1 with recurrent infections (2)
Evidence codes: IEA electronic annotation

Associated genes (2):
- il6r (interleukin 6 receptor): implicated via orthology, IEA based on IL6R (Hsa)
- stat6 (signal transducer and activator of transcription 6, interleukin-4 induced): implicated via orthology, IEA based on STAT6 (Hsa)

Further genes annotated to more specific terms (6):
dock8, il4r.1, il6st, stat3, tyk2, znf341
